GO0015853 adenine transport
Homo sapiens, miEAA, miRWalk GO mature

microRNAs (14):
hsa-miR-10b-5p, hsa-miR-196a-5p, hsa-miR-26a-5p, hsa-miR-361-5p, hsa-let-7b-5p, hsa-miR-92b-3p, hsa-miR-27b-3p, hsa-miR-10a-5p, hsa-miR-93-5p, hsa-miR-331-3p, hsa-miR-877-5p, hsa-miR-186-3p, hsa-miR-3198, hsa-miR-106b-5p
